Gene list: hmmr
Organism: Homo sapiens
Source: Harmonizome dataset GeneRIF Biological Term Annotations
Set type: biological term
Association: gene-biological term associations from literature-supported statements describing functions of genes
Measurement: association by literature curation
hyaluronan-mediated motility receptor (RHAMM). The protein encoded by this gene is involved in cell motility. It is expressed in breast tissue and together with other proteins, it forms a complex with BRCA1 and BRCA2, thus is potentially associated with higher risk of breast cancer. Alternatively spliced transcript variants encoding different isoforms have been noted for this gene. [provided by RefSeq, Dec 2008] (NCBI Entrez Gene Database, 3161)

Genes (2):
- DYNLL1 (dynein light chain LC8-type 1)
- HMMR (hyaluronan mediated motility receptor)
